# Posterior polymorphous corneal dystrophy

Organism: Homo sapiens
Source: Orphanet rare diseases and associated genes

A rare mild subtype of posterior corneal dystrophy characterized by small aggregates of apparent vesicles bordered by a gray haze at the level of Descemet membrane, generally with no effect on vision.

Associated genes (5):
- COL8A2 (collagen type VIII alpha 2 chain): disease-causing germline mutation(s), PMID:11689488
- GRHL2 (grainyhead like transcription factor 2): disease-causing germline mutation(s), PMID:29499165
- OVOL2 (ovo like zinc finger 2): disease-causing germline mutation(s), PMID:26749309
- VSX1 (visual system homeobox 1): disease-causing germline mutation(s), PMID:11978762
- ZEB1 (zinc finger E-box binding homeobox 1): disease-causing germline mutation(s), PMID:23807282 PMID:25441224

Identifier: ORPHA:98973
Parent terms: is a Congenital malformation of the eye with glaucoma as a major feature; is a Posterior corneal dystrophy; is a Genetic congenital malformation of the eye with glaucoma as a major feature
